# protein phosphopantetheinylation

Organism: Candida tropicalis MYA-3404
Source: Gene Ontology annotations
Aspect: biological process
Evidence codes: IEA electronic annotation

The modification of a protein amino acid by phosphopantetheinylation.

Genes annotated directly (1):
- LYS5 (holo-): acts upstream of or within, IEA

Identifier: GO:0018215
Synonyms: protein amino acid phosphopantetheinylation
Parent terms: is a protein modification process
Child terms with annotated genes: peptidyl-serine phosphopantetheinylation (1)
